Organism: Bos taurus
Source: Gene Ontology annotations
Aspect: biological process
Evidence codes: IBA biological aspect of ancestor; IEA electronic annotation; ISS sequence or structural similarity

Genes annotated directly (2):
- GPHN (gephyrin): involved in, IEA
- LHFPL4 (LHFPL tetraspan subfamily member 4): involved in, ISS; IBA; IEA

GO term: gamma-aminobutyric acid receptor clustering
The receptor clustering process in which gamma-aminobutyric acid (GABA) receptors are localized to distinct domains in the cell membrane.
Identifier: GO:0097112
Synonyms: GABA receptor clustering
Parent terms: is a neurotransmitter-gated ion channel clustering; part of postsynaptic membrane organization
